Organism: Homo sapiens
Source: Enrichr library Reactome 2022
Set type: genes taking part in a curated pathway
Resource: https://reactome.org/download-data

Genes (41):
POLD2, POLE4, POLD1, POLR1B, GTF2H4, XPA, POLR1A, ERCC1, DDB2, RFC2, CUL4B, UBB, PCNA, RFC4, POLE3, RBX1, SLC19A1, GTF2H3, POLD4, GTF2H1, RPS27A, PARP1, UBA52, ERCC4, CUL4A,
GTF2H5, POLD3, ERCC5, PARP2, UBC, DDB1, POLE, RFC5, RFC3, GTF2H2, CHD1L, POLK, RPA3, POLE2, ERCC2, ERCC3

Gene set: Dual Incision In GG-NER R-HSA-5696400
